PC(20:5(5Z,8Z,11Z,14Z,17Z)/20:4(8Z,11Z,14Z,17Z))
Homo sapiens, Harmonizome dataset HMDB Metabolites of Enzymes

Link: http://www.hmdb.ca/metabolites/HMDB08510
Set type: metabolite
Association: protein-metabolite associations by manual literature curation
Measurement: association by literature curation

Genes (77):
- ABCB4 (ATP binding cassette subfamily B member 4)
- APOA5 (apolipoprotein A5)
- ARFGAP1 (ARF GTPase activating protein 1)
- ATP10A (ATPase phospholipid transporting 10A (putative))
- ATP10B (ATPase phospholipid transporting 10B (putative))
- ATP10D (ATPase phospholipid transporting 10D (putative))
- ATP11A (ATPase phospholipid transporting 11A)
- ATP11B (ATPase phospholipid transporting 11B (putative))
- ATP11C (ATPase phospholipid transporting 11C (ATP11C blood group))
- ATP8A1 (ATPase phospholipid transporting 8A1)
- ATP8A2 (ATPase phospholipid transporting 8A2)
- ATP8B1 (ATPase phospholipid transporting 8B1)
- ATP8B2 (ATPase phospholipid transporting 8B2)
- ATP8B3 (ATPase phospholipid transporting 8B3)
- ATP8B4 (ATPase phospholipid transporting 8B4 (putative))
- ATP9A (ATPase phospholipid transporting 9A)
- BDH1 (3-hydroxybutyrate dehydrogenase 1)
- CEPT1 (choline/ethanolamine phosphotransferase 1)
- CHKA (choline kinase alpha)
- CHPT1 (choline phosphotransferase 1)
- CLC (Charcot-Leyden crystal galectin)
- LCAT (lecithin-cholesterol acyltransferase)
- LPCAT1 (lysophosphatidylcholine acyltransferase 1)
- LPCAT2 (lysophosphatidylcholine acyltransferase 2)
- LPCAT3 (lysophosphatidylcholine acyltransferase 3)
- LRAT (lecithin retinol acyltransferase)
- LYPLA1 (lysophospholipase 1)
- LYPLA2 (lysophospholipase 2)
- MOGAT2 (monoacylglycerol O-acyltransferase 2)
- PCTP (phosphatidylcholine transfer protein)
- PCYT1A (phosphate cytidylyltransferase 1A, choline)
- PCYT1B (phosphate cytidylyltransferase 1B, choline)
- PEBP1 (phosphatidylethanolamine binding protein 1)
- PEBP4 (phosphatidylethanolamine binding protein 4)
- PEMT (phosphatidylethanolamine N-methyltransferase)
- PITPNA (phosphatidylinositol transfer protein alpha)
- PITPNB (phosphatidylinositol transfer protein beta)
- PITPNM1 (phosphatidylinositol transfer protein membrane associated 1)
- PITPNM2 (phosphatidylinositol transfer protein membrane associated 2)
- PITPNM3 (PITPNM family member 3)
- PLA2G10 (phospholipase A2 group X)
- PLA2G12A (phospholipase A2 group XIIA)
- PLA2G12B (phospholipase A2 group XIIB)
- PLA2G15 (phospholipase A2 group XV)
- PLA2G1B (phospholipase A2 group IB)
- PLA2G2A (phospholipase A2 group IIA)
- PLA2G2C (phospholipase A2 group IIC)
- PLA2G2D (phospholipase A2 group IID)
- PLA2G2E (phospholipase A2 group IIE)
- PLA2G2F (phospholipase A2 group IIF)
- PLA2G3 (phospholipase A2 group III)
- PLA2G4A (phospholipase A2 group IVA)
- PLA2G4B (phospholipase A2 group IVB)
- PLA2G4C (phospholipase A2 group IVC)
- PLA2G4D (phospholipase A2 group IVD)
- PLA2G4E (phospholipase A2 group IVE)
- PLA2G4F (phospholipase A2 group IVF)
- PLA2G5 (phospholipase A2 group V)
- PLA2G6 (phospholipase A2 group VI)
- PLB1 (phospholipase B1)
- PLCD3 (phospholipase C delta 3)
- PLD1 (phospholipase D1)
- PLD2 (phospholipase D2)
- PLD3 (phospholipase D family member 3)
- PLD4 (phospholipase D family member 4)
- PLD6 (phospholipase D family member 6)
- PLSCR1 (phospholipid scramblase 1)
- PLSCR2 (phospholipid scramblase 2)
- PLSCR3 (phospholipid scramblase 3)
- PLSCR4 (phospholipid scramblase 4)
- PLSCR5 (phospholipid scramblase family member 5)
- PLTP (phospholipid transfer protein)
- PNPLA6 (patatin like domain 6, lysophospholipase)
- PTDSS1 (phosphatidylserine synthase 1)
- SCGB1A1 (secretoglobin family 1A member 1)
- SGMS1 (sphingomyelin synthase 1)
- SGMS2 (sphingomyelin synthase 2)
